Organism: Homo sapiens
Source: miEAA, GO Annotations indirect mature

microRNAs (246):
hsa-miR-106a-3p, hsa-miR-412-3p, hsa-miR-548s, hsa-miR-548y, hsa-miR-301a-3p, hsa-miR-19b-3p, hsa-miR-4701-3p, hsa-miR-1193, hsa-miR-93-5p, hsa-miR-183-5p, hsa-miR-548d-5p, hsa-miR-4691-5p, hsa-miR-6780a-5p, hsa-miR-6088, hsa-miR-3187-3p, hsa-miR-5193, hsa-miR-766-3p, hsa-miR-548av-5p, hsa-miR-4782-3p, hsa-miR-661, hsa-miR-548bb-5p, hsa-miR-7977, hsa-miR-4273, hsa-miR-593-3p, hsa-miR-1976,
hsa-miR-10a-5p, hsa-miR-1272, hsa-miR-378a-5p, hsa-miR-1292-3p, hsa-miR-559, hsa-miR-4793-3p, hsa-miR-4423-3p, hsa-miR-548j-5p, hsa-miR-7159-5p, hsa-miR-548i, hsa-miR-15b-3p, hsa-miR-4755-3p, hsa-miR-6733-3p, hsa-miR-4266, hsa-miR-548aq-5p, hsa-miR-4670-3p, hsa-miR-3913-5p, hsa-miR-153-5p, hsa-miR-383-3p, hsa-miR-541-5p, hsa-miR-30c-2-3p, hsa-miR-125b-5p, hsa-miR-548h-5p, hsa-miR-150-5p, hsa-miR-1303,
hsa-miR-3140-3p, hsa-miR-4438, hsa-miR-122-5p, hsa-miR-507, hsa-miR-3666, hsa-miR-4295, hsa-miR-150-3p, hsa-miR-19a-3p, hsa-miR-6858-3p, hsa-miR-103a-2-5p, hsa-miR-616-3p, hsa-miR-212-5p, hsa-miR-6747-3p, hsa-miR-6507-5p, hsa-miR-508-5p, hsa-miR-181b-5p, hsa-miR-3680-3p, hsa-miR-34a-5p, hsa-miR-5699-3p, hsa-miR-548at-5p, hsa-miR-34b-5p, hsa-miR-4264, hsa-miR-548ah-5p, hsa-miR-4435, hsa-miR-3689c,
hsa-miR-2682-5p, hsa-miR-4517, hsa-miR-640, hsa-miR-6818-3p, hsa-miR-192-5p, hsa-let-7e-5p, hsa-miR-548k, hsa-miR-519d-3p, hsa-miR-7151-3p, hsa-miR-548ab, hsa-miR-106b-5p, hsa-miR-6509-3p, hsa-miR-1273h-5p, hsa-miR-4289, hsa-miR-588, hsa-miR-6513-5p, hsa-miR-548l, hsa-miR-23a-3p, hsa-miR-181a-5p, hsa-miR-454-3p, hsa-miR-4789-3p, hsa-miR-450b-5p, hsa-miR-6878-5p, hsa-miR-4284, hsa-miR-5579-5p,
hsa-miR-335-5p, hsa-miR-143-3p, hsa-miR-4684-5p, hsa-miR-200c-3p, hsa-miR-3679-3p, hsa-miR-564, hsa-miR-4677-5p, hsa-miR-1262, hsa-miR-6895-3p, hsa-miR-34c-3p, hsa-miR-6821-5p, hsa-miR-3135b, hsa-miR-200b-3p, hsa-miR-3159, hsa-miR-10b-5p, hsa-miR-3689a-3p, hsa-miR-3668, hsa-miR-4430, hsa-miR-548ay-5p, hsa-miR-181a-2-3p, hsa-miR-4770, hsa-miR-7156-5p, hsa-miR-4796-3p, hsa-miR-4302, hsa-miR-6888-5p,
hsa-miR-6821-3p, hsa-miR-24-3p, hsa-miR-466, hsa-miR-3652, hsa-miR-421, hsa-miR-302a-5p, hsa-miR-483-5p, hsa-miR-4662a-5p, hsa-miR-6807-5p, hsa-miR-744-3p, hsa-miR-450a-1-3p, hsa-miR-6849-3p, hsa-miR-124-5p, hsa-miR-6739-3p, hsa-miR-7852-3p, hsa-miR-505-3p, hsa-miR-548ae-5p, hsa-miR-301b-3p, hsa-miR-548ap-5p, hsa-miR-483-3p, hsa-miR-30c-1-3p, hsa-miR-1910-3p, hsa-miR-6720-5p, hsa-miR-6808-5p, hsa-miR-20b-5p,
hsa-miR-887-5p, hsa-miR-935, hsa-miR-4803, hsa-miR-6779-5p, hsa-miR-575, hsa-miR-3122, hsa-miR-29a-5p, hsa-miR-1322, hsa-miR-6788-5p, hsa-miR-4762-5p, hsa-miR-5197-5p, hsa-miR-940, hsa-miR-509-3p, hsa-miR-6893-5p, hsa-miR-4676-5p, hsa-miR-3124-3p, hsa-miR-6512-3p, hsa-miR-6736-5p, hsa-miR-6843-3p, hsa-miR-6790-3p, hsa-miR-96-5p, hsa-miR-6073, hsa-miR-548am-5p, hsa-miR-548ak, hsa-miR-101-3p,
hsa-miR-548a-5p, hsa-miR-186-3p, hsa-miR-193b-5p, hsa-miR-429, hsa-miR-584-5p, hsa-miR-548ar-5p, hsa-miR-5583-3p, hsa-miR-5692a, hsa-miR-33a-5p, hsa-miR-449c-5p, hsa-miR-4797-3p, hsa-miR-1305, hsa-miR-20a-5p, hsa-miR-557, hsa-miR-6792-3p, hsa-miR-186-5p, hsa-miR-3606-5p, hsa-miR-6776-5p, hsa-miR-4272, hsa-miR-34b-3p, hsa-miR-142-3p, hsa-miR-6731-5p, hsa-miR-548c-5p, hsa-miR-17-5p, hsa-miR-6742-3p,
hsa-miR-1258, hsa-miR-26a-1-3p, hsa-miR-3609, hsa-miR-8085, hsa-miR-6732-3p, hsa-miR-4729, hsa-miR-451b, hsa-miR-3189-3p, hsa-miR-6848-3p, hsa-miR-889-3p, hsa-miR-30b-3p, hsa-miR-548as-5p, hsa-miR-4643, hsa-miR-4701-5p, hsa-miR-4709-5p, hsa-miR-7-5p, hsa-miR-130a-3p, hsa-miR-8054, hsa-miR-6501-5p, hsa-miR-5696, hsa-miR-26b-5p, hsa-miR-33b-5p, hsa-miR-4421, hsa-miR-548au-5p, hsa-miR-34a-3p,
hsa-miR-504-3p, hsa-miR-6749-3p, hsa-miR-7844-5p, hsa-miR-302f, hsa-miR-6820-3p, hsa-miR-215-5p, hsa-miR-548ad-5p, hsa-miR-548b-5p, hsa-miR-548o-5p, hsa-miR-2392, hsa-miR-526b-3p, hsa-miR-375-3p, hsa-miR-2355-5p, hsa-miR-106a-5p, hsa-miR-3689b-3p, hsa-miR-660-3p, hsa-miR-3164, hsa-miR-130b-3p, hsa-miR-6511a-5p, hsa-miR-548w, hsa-miR-129-5p

microRNA set: positive regulation of protein linear polyubiquitination (GO:1902530)
